Blumeria hordei DH14: curated Gene Ontology annotations
Source: UniProt-GOA
Evidence codes: EXP inferred from experiment

extracellular region (cellular component, GO:0005576)
- CSEP0064 (Secreted effector CSEP0064): located in, EXP PMID:23441578

host cell (cellular component, GO:0043657)
- CSEP0064: located in, EXP PMID:23441578
